# TARDBP K562

Organism: Homo sapiens
Source: ENCODE eCLIP, as collected in the RBP Gene Set Collection v1.0
Content: genes whose RNA carries reproducible eCLIP peaks of the protein in the named cell line

Bound RNAs (2551):
AACS, AACSP1, AAK1, AARS1, AASDHPPT, AATF, ABCA8, ABCB10, ABCB6, ABCC1, ABCC4, ABCC5, ABHD5, ABL1, ABL2, ACACA, ACAD10, ACAD9, ACAP2, ACAP3, ACBD3, ACBD6, ACIN1, ACSL3, ACSL4,
ACSM3, ACSS2, ACTN4, ACTR1A, ACTR2, ACVR1, ACVR2B, ADAM10, ADAM17, ADAMTS14, ADAMTS3, ADAMTS6, ADAMTSL5, ADAR, ADARB1, ADAT2, ADCY7, ADD1, ADGRB3, ADGRD1, ADGRE5, ADGRL1, ADGRV1, ADI1, ADK,
ADNP, ADSS2, AEBP2, AFAP1-AS1, AFDN, AFF1, AFF4, AFG2A, AFG3L1P, AFG3L2, AGAP1, AGAP3, AGK, AGO1, AGO2, AGPAT3, AGPAT4, AGPS, AGRN, AHCTF1, AHDC1, AHNAK, AHSA2P, AIG1, AK2,
AK4, AKAP1, AKAP11, AKAP17A, AKAP9, AKIRIN1, AKR1A1, AKR1C1, AKT1, AKT2, ALAS2, ALDH1A2, ALG13, AMBRA1, AMD1, AMFR, AMMECR1, AMPD2, ANAPC10, ANAPC4, ANAPC5, ANGPT1, ANK1, ANK3, ANKFY1,
ANKHD1, ANKHD1-EIF4EBP3, ANKIB1, ANKLE1, ANKLE2, ANKMY1, ANKMY2, ANKRD11, ANKRD13D, ANKRD17, ANKRD27, ANKRD28, ANKRD36, ANKRD50, ANKS1A, ANKZF1, ANO10, ANP32A, ANP32B, ANP32E, ANTXR2, ANXA1, ANXA11, ANXA2, ANXA7,
AP2A1, AP2M1, APBA2, APTX, AQP1, AQP3, ARAP1, ARB2A, ARF1, ARF3, ARFGAP2, ARFGEF2, ARHGAP11A, ARHGAP11A-SCG5, ARHGAP11B, ARHGAP12, ARHGAP17, ARHGAP21, ARHGAP24, ARHGAP6, ARHGEF1, ARHGEF11, ARHGEF12, ARHGEF2, ARHGEF7,
ARID1A, ARID1B, ARID2, ARID3A, ARID3B, ARID4B, ARIH2, ARL13B, ARL15, ARL5B, ARL8B, ARMC10, ARMC6, ARMC8, ARNT, ARPC1A, ARPC1B, ARPC4-TTLL3, ARPC5L, ARPP19, ARRB1, ARVCF, ASAH2B, ASAP1, ASB1,
ASB3, ASCC2, ASCC3, ASH2L, ASIC4, ASL, ASMTL, ASNS, ASPH, ASPM, ASPNAT, ASPSCR1, ASXL1, ASXL2, ATAD1, ATAD2, ATE1, ATF2, ATF5, ATF7, ATF7-NPFF, ATF7IP, ATF7IP2, ATG16L1, ATG16L2,
ATG7, ATIC, ATL2, ATP11A, ATP11C, ATP13A3, ATP2A2, ATP2A3, ATP2C1, ATP5F1C, ATP6V0A2, ATP6V0B, ATP6V0C, ATP6V0D1, ATP6V0E1, ATP6V1A, ATP6V1B2, ATP6V1G1, ATPAF1, ATPSCKMT, ATRX, ATXN10, ATXN2, ATXN7, ATXN7L1,
ATXN7L3B, AUH, AURKA, AXIN1, B2M, B3GALT1-AS1, B4GALNT4, B4GALT2, B4GALT5, BABAM1, BACH1, BAG6, BAGE2, BAHCC1, BAHD1, BAIAP2, BAIAP2L1, BAMBI, BAZ1A, BAZ1B, BAZ2A, BAZ2B, BBC3, BBX, BCAP29,
BCAR1, BCAT1, BCL7A, BCL9L, BCLAF1, BCOR, BCR, BHLHE40, BICRA, BICRAL, BIRC2, BIRC5, BIRC6, BLCAP, BLVRB, BMP1, BMP2K, BMS1, BMS1P1, BMS1P4, BMS1P4-AGAP5, BPTF, BRAF, BRD2, BRD4,
BRD7, BRD8, BRD9, BRF1, BRI3BP, BSDC1, BSG, BTBD1, BTBD2, BTNL9, BUB1, BUB1B, C11orf24, C1orf159, C1orf216, C21orf91, C21orf91-OT1, C22orf39, C4orf33, C6orf62, C8orf44, C8orf44-SGK3, CAB39, CABIN1, CADM2,
CALCRL-AS1, CALM2, CALN1, CALU, CAMK2G, CAMKMT, CAMSAP1, CAMTA1, CAMTA2, CANX, CAP1, CAPRIN1, CAPZB, CARD18, CARHSP1, CARM1, CARS1, CASC3, CASKIN1, CASP10, CAVIN2-AS1, CBFA2T2, CBFA2T3, CBFB, CBL,
CBX3, CCAR1, CCAR2, CCDC14, CCDC26, CCDC32, CCDC47, CCDC57, CCDC6, CCDC61, CCDC88A, CCDC9, CCDC90B, CCDC91, CCND2, CCND3, CCNI, CCNL1, CCNY, CCNY-AS1, CCS, CCSAP, CCT4, CCT6A, CCZ1P1,
CD2AP, CD46P1, CD53, CDC14A, CDC16, CDC25B, CDC27, CDC34, CDC37, CDC42BPA, CDC42SE1, CDC6, CDC73, CDCA5, CDH24, CDK12, CDK13, CDK16, CDK19, CDK5RAP2, CDK6, CDK8, CDKAL1, CDR2, CDRT4,
CDYL, CELF1, CEMIP2, CENPC, CENPI, CENPO, CENPP, CEP135, CEP170B, CEP192, CEP295, CEP350, CEP43, CEP44, CEP57L1, CEP72, CEP76, CEP85, CEP85L, CEP95, CERS6, CERT1, CFAP298, CFAP298-TCP10L, CFDP1,
CHCHD3, CHCHD6, CHD1, CHD2, CHD9, CHEK1, CHID1, CHLSN, CHMP4B, CHMP4BP1, CHPT1, CHST11, CHST12, CIAO1, CIRSR, CISD2, CIT, CKAP5, CLASP1, CLASP2, CLASRP, CLCN6, CLDN12, CLEC16A, CLEC3B,
CLIC4, CLK3, CLN6, CLN8, CLNS1A, CLOCK, CLPTM1L, CMAS, CMC1, CMIP, CMSS1, CMTM4, CNIH3, CNN2, CNOT1, CNOT12, CNOT2, CNOT4, CNOT6, CNOT8, CNST, CNTNAP2, CNTRL, COA1, COASY,
COG5, COG7, COIL, COL18A1, COMMD10, COP1, COPA, COPG2, COPZ1, COQ5, COQ8A, CORO1C, CORO7, CORO7-PAM16, COTL1, COX17, CPAP, CPEB4, CPED1, CPOX, CPQ, CPSF6, CR1L, CRADD, CREB3L1,
CREB3L2, CREBBP, CRKL, CRLF3, CRLS1, CRPPA, CRTC1, CRY1, CRY2, CRYBB2P1, CSE1L, CSF1, CSNK1D, CSNK1E, CSNK1G1, CSNK2A1, CSNK2A2, CSPP1, CSRNP1, CSTF3, CT55, CTBP1, CTBP2, CTDSP2, CTDSPL,
CTNNA1, CTNND1, CTPS1, CTPS2, CTSB, CTSH, CUL1, CUL3, CUL4A, CUX1, CWC15, CXXC5, CYB5R3, CYBC1, CYBRD1, CYFIP1, CYP2R1, CYREN, CYRIB, CYSTM1, CYTOR, D2HGDH, DAAM1, DAP, DAPK1,
DAZAP1, DCAF1, DCAF12, DCAF6, DCHS2, DCK, DCP2, DCTN2, DCUN1D2, DCUN1D4, DDB1, DDI2, DDRGK1, DDX10, DDX17, DDX21, DDX46, DDX54, DEK, DENND1A, DENND1B, DENND4A, DENND4B, DENR, DEPDC1B,
DGCR2, DGCR8, DGLUCY, DHCR24, DHDDS, DHRSX, DHX35, DHX37, DICER1, DIDO1, DIP2A, DIP2B, DIRAS1, DLAT, DLC1, DLEU1, DLG1, DLG4, DLG5, DLGAP5, DNAH14, DNAJB14, DNAJB4, DNAJB6, DNAJC25,
DNAJC25-GNG10, DNAJC5, DNAJC6, DNAJC7, DNHD1, DNM1, DNM2, DNMT1, DOCK2, DOT1L, DPH5, DPY19L3, DPY30, DRC8, DROSHA, DSCR4, DSCR8, DSN1, DSTYK, DTD1, DTL, DTNBP1, DUS2, DUS4L-BCAP29, DUSP10,
DUSP22, DUXAP9, DVL1, DYNC1I2, DYNC2I1, DYNLL2, DYRK1A, E2F1, E2F3, EAF1, EBLN3P, EBNA1BP2, EDEM1, EED, EEF1AKMT2, EEF1AKMT3, EEF1G, EEF2, EEF2K, EFCAB13-DT, EGLN3, EHD2, EHMT1, EIF1AD, EIF1AX,
EIF2AK1, EIF2S1, EIF2S3, EIF3A, EIF3B, EIF3D, EIF3E, EIF3H, EIF3I, EIF3M, EIF4E2, EIF4G1, EIF4G2, EIF4G3, EIF5B, EIPR1, ELAPOR2, ELF2, ELF4, ELK4, ELL, ELL2, ELOF1, ELOVL5, ELOVL6,
ELP2, ELP3, ELP4, EMID1, EML2, ENOSF1, ENPP3, ENSA, ENTPD1-AS1, EP300, EP400, EPB41, EPC2, EPG5, EPIC1, EPRS1, EPS15-AS1, EPS15L1, ERBIN, ERGIC1, ERH, ERI1, ERI3, ERICH1, ESCO1,
ESRRA, ESRRB, ESYT2, ETF1, ETFB, ETV5, EVI5L, EWSR1, EXO1, EXOC2, EXOC3L4, EXOC4, EXOC6, EXOSC10, EXOSC7, EZH2, EZR, F11-AS1, F11R, FADS3, FAF1, FAM117A, FAM120A, FAM120B, FAM13A,
FAM13B, FAM168B, FAM178B, FAM182B, FAM193A, FAM193B, FAM20B, FAM219A, FAM230C, FAM3C, FAM53C, FAM89A, FAN1, FANCA, FANCC, FAR1, FARP2, FARS2, FBH1, FBRS, FBRSL1, FBXL13, FBXL17, FBXL20, FBXL3,
FBXL4, FBXO11, FBXO34, FBXO42, FBXW11, FBXW2, FBXW4, FBXW7, FGF13, FGFR3, FGFR4, FH, FHIT, FHOD1, FIP1L1, FIRRE, FKBP5, FLJ46284, FLNA, FLNB, FLVCR1, FMNL1, FN3KRP, FNDC3B, FNIP1,
FNTA, FOXJ3, FOXK1, FOXK2, FOXL2NB, FRMD8, FRRS1, FTX, FUBP3, FUS, G2E3, G3BP1, G3BP2, GABRE, GABRG3, GABRQ, GAK, GALNT10, GALNT11, GALNT2, GALNT4, GALNT5, GAN, GARRE1, GART,
GAS5, GATA2, GATA2-AS1, GATAD2A, GATAD2B, GBF1, GCN1, GDA, GDPD5, GET4, GFOD1, GFPT1, GGA2, GGNBP2, GHITM, GID4, GIGYF1, GIGYF2, GIPC2, GIT2, GJC2, GLB1, GLCCI1, GLG1, GLRX3,
GLYR1, GMPR, GNA15-DT, GNAQ, GNAS, GNB1, GNB1L, GNGT1, GOLGA1, GOLGA3, GOLGA4, GOLGA8A, GOSR1, GOSR2, GOT1, GOT2, GPATCH2L, GPBP1, GPC5, GPCPD1, GPR21, GPR68, GPR75, GPSM1, GRAMD1A,
GRAMD4, GRAP2, GRB10, GRB2, GRK3, GRSF1, GRTP1, GS1-600G8.3, GSE1, GSK3B, GSTP1, GTF2H3, GTF2I, GTF2IRD1, GTPBP1, GTPBP4, GTPBP6, GUK1, GXYLT1, GYPA, GYPC, H2AC6, H2BC26, HACE1, HAPSTR1,
HAUS3, HBBP1, HBD, HBE1, HBG1, HBG2, HCG18, HDAC4, HDAC6, HDAC7, HDAC8, HDDC2, HDGFL2, HDHD2, HDLBP, HEATR1, HECTD1, HECTD4, HELZ, HEMGN, HEPH, HERC1, HERC2, HERPUD1, HGS,
HHEX, HIBADH, HIC2, HIF1A-AS3, HIF1AN, HIKESHI, HIP1, HIPK1, HIPK2, HIRA, HIVEP1, HK1, HLA-F-AS1, HLCS, HM13, HMBOX1, HMGB2, HMGCR, HMGN1, HNRNPAB, HNRNPC, HNRNPD, HNRNPH3, HNRNPLL, HNRNPM,
HNRNPU, HNRNPUL2, HNRNPUL2-BSCL2, HOOK2, HOOK3, HOXB3, HP1BP3, HPCAL1, HPRT1, HS2ST1, HSD17B7, HSDL1, HSPA4, HSPA9, HSPBP1, HSPD1, HSPG2, HSPH1, HTT, HYCC1, HYCC2, HYOU1, IARS1, IBA57, ICE2,
IDH3G, IFITM1, IFNAR2, IFNAR2-IL10RB, IFNGR1, IFNGR2, IFRD1, IFT122, IFT140, IGF2BP1, IGF2BP2, IGF2BP3, IGF2R, IGFBP4, IKZF1, IL10RB, IL11RA, IL23R, IL9RP3, ILKAP, ILRUN, IMMP1L, IMMP2L, IMMT, INMT-MINDY4,
INPP4A, INPP5A, INPPL1, INSIG2, INTS1, INTS10, INTS8, INVS, IP6K1, IPO11, IPO13, IPO9, IQCE, IQGAP3, IQSEC1, IREB2, IRF2, IRF3, ISL2, IST1, ITFG1, ITGA5, ITGB1, ITPR1, ITPR3,
IVNS1ABP, IWS1, JADE1, JAK1, JAK2, JARID2, JMJD1C, JPT1, JPX, JRK, JRKL-AS1, KANSL1, KANSL3, KAT2B, KAT6A, KAT7, KAZN, KBTBD11-OT1, KCNIP2, KCNJ6, KCNK1, KCNMB3, KCNQ1OT1, KCNQ5, KCTD10,
KCTD3, KDM1A, KDM2A, KDM4A, KDM4B, KDM4C, KDM6A, KEL, KGD4, KIAA0232, KIAA0513, KIAA1958, KIDINS220, KIF13A, KIF15, KIF18B, KIF22, KIF5B, KIFC1, KIZ, KLC1, KLF6, KLHDC10, KLHDC4, KMT2A,
KMT2C, KMT2E, KMT5C, KNL1, KPNA4, KPNB1, KSR1, KTN1, L3MBTL1, LAMA5, LAMP2, LAMTOR5-AS1, LANCL3, LAPTM4B, LARP1, LARP1B, LARP4, LARP4B, LARS1, LASP1, LAT, LCMT1, LCOR, LCORL, LCP1,
LDB1, LDHA, LDHB, LDLR, LEF1, LEMD3, LEPR, LIG1, LIMS1, LINC00355, LINC00383, LINC00470, LINC00534, LINC00879, LINC00923, LINC00958, LINC00963, LINC01088, LINC01090, LINC01118, LINC01128, LINC01169, LINC01194, LINC01203, LINC01399,
LINC01418, LINC01446, LINC01524, LINC01572, LINC01608, LINC01748, LINC01811, LINC02327, LINC02405, LINC02476, LINC02566, LINC02840, LINC02864, LINC02882, LINC02985, LINC03000, LINC03006, LINC03021, LMAN1, LMAN2, LMBR1, LMNB1, LMO2, LMTK2, LNPEP,
LONRF1, LONRF3, LPCAT1, LPCAT3, LPGAT1, LPIN1, LPIN2, LRBA, LRCH1, LRCH3, LRCH4, LRFN1, LRIF1, LRIG2, LRP5, LRP5L, LRP8, LRPPRC, LRRC45, LRRC58, LRRC59, LRRC8B, LRRC8D, LSM12, LSM14A,
LSR, LSS, LTBP1, LTBP4, LUC7L, LY6G5B, LYN, LZTS2, MACC1, MACF1, MACROD1, MAD1L1, MAD2L1BP, MADD, MAEA, MAFG, MAGI1, MAGI3, MALAT1, MAML1, MAML2, MAN1A1, MAN1A2, MAN2A1, MANBA,
MAP2K4, MAP2K7, MAP3K2, MAP3K20, MAP3K4, MAP3K5, MAP3K7, MAP4, MAP4K3, MAP4K3-DT, MAP4K4, MAP7D1, MAPK1, MAPK14, MAPK8, MAPK8IP3, MAPKAP1, MAPKAPK2, MAPKAPK3, MAPKAPK5, MAPRE1, MAPRE2, MAPRE3, MARCHF3, MARCHF5,
MARCHF6, MARCHF7, MARK2, MARK3, MAST1, MATN1, MAX, MBD5, MBIP, MBNL1, MBNL2, MBOAT2, MBTPS1, MC1R, MCCC2, MCM3AP, MCM6, MCM7, MCTS2, MCU, MDM4, MDN1, MED10, MED13, MED13L,
MED15, MED24, MED25, MED27, MED28, MEF2C, MEF2D, MEIOB, MEIS2, MEMO1, METAP1, METAP1D, METTL15, METTL16, METTL8, MFAP3, MFGE8, MFHAS1, MFSD8, MGAT1, MGAT3, MGAT5, MGC4859, MGME1, MGRN1,
MIB1, MICA, MICAL3, MICALL2, MICE, MICU1, MIER2, MIIP, MIMS1, MINDY4, MINK1, MIR3171HG, MIR3667HG, MIR3681HG, MIR4307HG, MIR4435-2HG, MIR4453HG, MIR497HG, MIR548XHG, MIR558, MIR612, MIR670HG, MIR9-1HG, MITF, MKI67,
MKLN1, MKNK1, MKNK2, MLEC, MLLT1, MLLT10, MLLT6, MLXIP, MMAB, MMS22L, MNMIP1, MOB1A, MOB1B, MOB3B, MOB3C, MON2, MORN1, MOSMO, MPP1, MPV17, MRFAP1L2, MRPL21, MRPL3, MRPL39, MRPS28,
MRPS6, MRPS9, MRRF, MRTFA, MSH6, MSI2, MSL1, MSN, MTCL1, MTCL2, MTDH, MTFR1L, MTG1, MTHFR, MTMR1, MTMR14, MTMR3, MTMR9, MTOR, MTPN, MTR, MTREX, MTRR, MTURN, MTX2,
MXD1, MYADM, MYBL2, MYC, MYH9, MYL6, MYO18A, MYO18B, MYO19, MYO1D, MYO9A, MYO9B, MYRF, MYSM1, N4BP1, NAA15, NAA25, NACC1, NACC2, NADK, NADSYN1, NALF1, NAP1L1, NAP1L4, NAPEPLD,
NARF, NASP, NBAS, NBPF10, NCAL1, NCAM2, NCAPD3, NCAPG2, NCBP2AS2, NCBP3, NCKAP1, NCOA1, NCOA2, NCOA3, NCOA4, NCOR2, NDEL1, NDRG1, NDST1, NDUFA10, NDUFA11, NDUFS2, NDUFV2, NEAT1, NEBL,
NECAB3, NEDD1, NEDD4, NEIL2, NEK1, NEK7, NELFCD, NF1, NF2, NFAT5, NFATC2, NFATC3, NFE2L2, NFIA, NFIC, NFIX, NFYB, NFYC, NHLRC3, NHSL3, NIBAN1, NIBAN2, NIPAL3, NIPBL, NKAPP1,
NKTR, NLK, NLRP2, NMD3, NMU, NNT, NOAZFP, NOC2L, NOL4L, NOL9, NOM1, NOSTRIN, NOTCH2NLA, NOVA1-DT, NPEPL1, NPHP4, NPLOC4, NPM1, NPM1P27, NPRL3, NPTN, NQO2, NR2C2, NR2F2-AS1, NR3C1,
NR6A1, NRAS, NRDC, NRDE2, NRF1, NRSN2, NSD1, NSD2, NSD3, NSDHL, NSL1, NSMAF, NSMCE2, NSRP1, NSUN6, NT5C2, NTRK1, NUCB1, NUCKS1, NUCLEOLIN, NUDCD3, NUDT3, NUDT4, NUFIP2, NUMA1,
NUMBL, NUP153, NUP160, NUP188, NUP210, NUP214, NUP54, NUP62CL, NUP85, NUP88, NUP93, NUP98, NUS1, NUTM2A-AS1, NUTM2B-AS1, NVL, OAT, ODC1, ODR4, OGG1, OGT, OLA1, OPA1, OR51B5, ORC1,
OSBPL2, OSBPL3, OSBPL5, OSBPL8, OSBPL9, OTUD3, OTUD5, OTUD7B, OTULIN, OXSR1, P2RY1, P4HA1, PABPC1, PACRGL, PACS1, PAFAH1B1, PAGR1, PAICS, PAK2, PAK4, PAM16, PANK3, PANX2, PAPLN, PARAIL,
PARD3, PARD3B, PARK7, PARN, PARP12, PARVB, PAX8-AS1, PAXIP1, PCBP2, PCDH9, PCF11, PCGF3, PCID2, PCMTD1, PCMTD2, PCNP, PCNT, PCSK6, PCSK9, PDCD6, PDCD6-AHRR, PDCD6IP, PDE4A, PDE7A, PDE8A,
PDIA6, PDK1, PDLIM5, PDPR2P, PDS5A, PDSS2, PDXK, PDZD8, PEAK1, PEDS1, PEDS1-UBE2V1, PEX14, PFKFB2, PFKFB3, PFKFB4, PFKL, PFKP, PGAP2, PGAP3, PGBD1, PGK1, PGM2, PGRMC2, PHACTR4, PHC3,
PHF12, PHF14, PHF19, PHF2, PHF20, PHF21A, PHF3, PHKA1, PHKB, PHLDB1, PHLPP1, PHRF1, PI4KA, PIAS1, PICALM, PIEZO1, PIGG, PIGQ, PIGS, PIGU, PIK3C3, PIK3CB, PIK3R4, PILRB, PIM2,
PINX1, PIP4K2A, PIP5K1C, PISD, PITPNA, PKIB, PKM, PKN2, PKNOX1, PKP4, PLBD2, PLCD1, PLCL1, PLEKHA2, PLEKHA3, PLEKHA4, PLEKHA5, PLEKHB2, PLEKHO2, PLK3, PLPPR2, PLXNA3, PLXNB1, PNCK, PNISR,
PNMA8A, POC1B, POC1B-GALNT4, POFUT1, POFUT3, POGZ, POLA1, POLD3, POLE, POLE2, POLE3, POLG, POLG2, POLN, POLQ, POLR2D, POLR2H, POLR3A, POM121, POM121C, POR, POT1, POU2F1, PPA1, PPA2,
PPARD, PPARGC1B, PPIL2, PPIL4, PPM1A, PPP1CB, PPP1R10, PPP1R12A, PPP1R12B, PPP1R14C, PPP1R7, PPP2CB, PPP2R2A, PPP2R2D, PPP2R5C, PPP2R5D, PPP2R5E, PPP3CB, PPP3R1, PPP4R1, PPP4R2, PPP4R3A, PPP6R1, PPP6R2, PPP6R3,
PPTC7, PRDM15, PRDX3, PRDX6-AS1, PRELID2, PRELID3A, PREX1, PRH1, PRIM2, PRKAA1, PRKACB, PRKAR1B, PRKAR2B, PRKCA, PRKCB, PRKDC, PRKRIP1, PRKX, PRKXP1, PRMT2, PRMT7, PRPF19, PRPF38A, PRPF40A, PRPF6,
PRPS2, PRR12, PRR14L, PRR16, PRR4, PRRC2B, PRRC2C, PSAP, PSAT1, PSD4, PSMA1, PSMA2, PSMA3, PSMA6, PSMB1, PSMB7, PSMD12, PSMD13, PSMD14, PSMD3, PSMD5, PSMD6, PSME4, PSPC1, PTAR1,
PTBP1, PTBP2, PTBP3, PTDSS2, PTH2R, PTK2, PTK2B, PTMA, PTMS, PTP4A2, PTPA, PTPN1, PTPN12, PTPRA, PTPRC, PTPRF, PTPRJ, PTPRS, PTPRVP, PTS, PTTG1IP, PUDP, PUM1, PUM3, PURPL,
PVT1, PYCR3, PYDC2-AS1, QKI, QPRT, QSOX2, R3HDM1, R3HDM2, RAB11FIP1, RAB11FIP3, RAB12, RAB14, RAB1A, RAB21, RAB27A, RAB2A, RAB31, RAB3GAP1, RAB3GAP2, RAB40B, RAB5A, RAB8B, RABGAP1, RABGAP1L, RABGEF1,
RABGEF1P1, RABGGTB, RABL6, RACGAP1, RAD23A, RAD51B, RAD54L2, RAF1, RAI1, RALB, RALGAPA1, RALY, RANBP1, RANBP3, RANBP9, RAP1GAP, RAP2A, RAP2B, RAPGEF2, RAPGEF6, RARA, RASA1, RASA2, RASA3, RASGRP4,
RASSF1, RASSF10-DT, RB1, RB1CC1, RBAK-RBAKDN, RBBP6, RBCK1, RBFOX2, RBM10, RBM14-RBM4, RBM19, RBM20, RBM25, RBM26, RBM33, RBM38, RBM39, RBM4, RBM41, RBM6, RBPJ, RBSN, RC3H1, RCCD1, RCL1,
RCOR1, RCOR3, RCSD1, RDX, REEP3, REEP4, REEP6, RELN, RELT, RER1, RERE, REST, REV3L, RFC3, RFC4, RFFL, RFWD3, RFX1, RFX3, RFX7, RGS12, RHAG, RHEB, RHOBTB3, RHOC,
RHOG, RHOH, RHOXF1, RIC1, RICTOR, RIF1, RIOK1, RIPOR3, RLF, RMDN1, RMDN3, RMI2, RMND5A, RN7SKP72, RNASET2, RNF111, RNF121, RNF123, RNF145, RNF168, RNF213, RNF215, RNF216, RNF216P1, RNF217,
RNF24, RNF38, RNFT2, RNH1, ROR2, RPA1, RPAP3, RPL11, RPL22, RPL27A, RPN1, RPN2, RPRD1A, RPRD1B, RPRD2, RPS10, RPS10-NUDT3, RPS12P16, RPS27A, RPS6KA1, RPS6KA3, RPS6KB1, RPS6KB2, RPS6KC1, RPTOR,
RREB1, RRM2, RRN3P3, RRP1, RRP1B, RRP36, RSBN1L, RSF1, RSKR, RSL24D1, RSRC1, RTEL1, RTEL1-TNFRSF6B, RTF1, RTN4, RUBCN, RUFY2, RUFY3, RUNX1, RUSF1, RWDD3, RXRA, RYBP, SACK1D, SACM1L,
SAMD4A, SAMD5, SAMSN1, SAP30L-AS1, SARS2, SART1, SATB2, SBNO1, SBNO2, SCAF4, SCAF8, SCAI, SCAMP3, SCAP, SCARB1, SCARNA2, SCARNA7, SCARNA9, SCCPDH, SCD, SCFD2, SCHLAP1, SCMH1, SCYL2, SDC3,
SDCCAG8, SDF2L1, SDF4, SEC13, SEC14L1, SEC24D, SEC31A, SEC63, SEH1L, SEL1L, SEL1L3, SELENOF, SEM1, SEMA4B, SEMA4C, SEMA4D, SEMA7A, SEPTIN11, SEPTIN2, SEPTIN6, SEPTIN8, SEPTIN9, SERBP1, SERF2, SERGEF,
SERINC1, SERTAD3, SET, SETD1B, SETD2, SETD3, SETD5, SETX, SF1, SF3B3, SFMBT2, SFT2D1, SFT2D2, SGMS1, SGPL1, SH2B1, SH3BP2, SH3GL1, SH3GL3, SH3PXD2A, SHB, SHISA5, SHLD1, SHOX2, SHTN1,
SIAH1, SIK2, SIN3B, SINHCAF, SIPA1L3, SIRAL2, SIRT5, SIRT7, SKI, SKP2, SLC12A2-DT, SLC12A4, SLC12A7, SLC16A1, SLC16A9, SLC18B1, SLC19A1, SLC1A5, SLC20A2, SLC22A23, SLC22A4, SLC25A12, SLC25A13, SLC25A21, SLC25A22,
SLC25A25, SLC25A36, SLC25A37, SLC25A42, SLC25A44, SLC2A3, SLC30A7, SLC35A2, SLC35B4, SLC35E2B, SLC35F2, SLC35F5, SLC38A1, SLC38A5, SLC38A6, SLC39A1, SLC39A11, SLC39A14, SLC39A3, SLC39A7, SLC43A1, SLC44A5, SLC45A4, SLC5A3, SLC6A19,
SLC6A6, SLC6A8, SLC71A2, SLC7A1, SLC7A11, SLC8B1, SLC9D1, SLF2, SLMAP, SLTM, SMAD3, SMAD6, SMAP2, SMARCC1, SMARCC2, SMC1A, SMCHD1, SMCO4, SMG1, SMG6, SMG7, SMIM15, SMIM7, SMIM8, SMS,
SMURF1, SMYD3, SNAP23, SNAP29, SNAP47, SNCG, SND1, SNHG16, SNHG17, SNHG20, SNRK, SNRNP70, SNX11, SNX13, SNX25, SNX29, SNX9, SOAT1, SOCS5, SOD2, SON, SORCS1, SP1, SP3, SPAG5,
SPAG7, SPAG9, SPART, SPATS2, SPC25, SPCS3, SPDYA, SPECC1, SPEG, SPEN, SPG21, SPI1, SPN, SPOP, SPOPL, SPOPL-DT, SPPL2B, SPPL3, SPRED2, SPTA1, SRCAP, SREBF1, SREK1, SRF, SRP68,
SRPK1, SRPK2, SRRM2, SRSF10, SRSF11, SS18, SSBP1, SSBP2, SSBP3, SSH1, SSH2, SSR1, SSX2IP, ST3GAL2, ST3GAL3, ST6GAL1, ST7, ST7-OT4, ST7L, ST8SIA6, STAG2, STAG3L5P-PVRIG2P-PILRB, STARD10, STARD7, STARD8,
STAT5A, STAT5B, STAT6, STAU1, STAU2, STEAP1B, STIL, STIM1, STIP1, STK24, STK26, STK3, STK38, STK40, STON2, STRBP, STRIP2, STRN, STRN3, STX16-NPEPL1, STX3, STXBP2, STXBP5, SUCLG2, SUCO,
SUGP1, SUGT1, SUMF1, SUMO3, SUN1, SUPT3H, SUPV3L1, SUSD1, SUSD6, SYAP1, SYMPK, SYNGAP1, SYNJ2, SYT5, SYTL1, TAB2, TAB3, TAF1, TAF3, TAF4, TAF8, TAL1, TANGO2, TAOK1, TAOK2,
TAOK3, TAPT1, TARDBP, TAS2R14, TASOR2, TASP1, TAX1BP1, TBC1D13, TBC1D14, TBC1D20, TBC1D22A, TBC1D22B, TBC1D4, TBC1D5, TBCD, TBCE, TBL1X, TBL1XR1, TBPL1, TBXA2R, TCAF1, TCERG1, TCF12, TCF15, TCF3,
TCFL5, TEAD1, TEAD3, TEAD4, TELO2, TENT2, TENT4A, TENT5C, TEPSIN, TERF1, TES, TESMIN, TET3, TEX264, TFAM, TFCP2, TFDP1, TFDP2, TFPI, TFR2, TFRC, TGFB1, TGFBR1, TGFBR3, TGIF2,
TGIF2-RAB5IF, THOC2, THRA, THRAP3, THRB, THUMPD3, TIAL1, TICRR, TIMM23, TIMM23B, TIMM23B-AGAP6, TLCD4, TLCD4-RWDD3, TLE3, TLK1, TLN1, TM9SF3, TM9SF4, TMC6, TMED5, TMEM101, TMEM116, TMEM131L, TMEM135, TMEM14B,
TMEM164, TMEM175, TMEM181, TMEM242, TMEM245, TMEM248, TMEM263, TMEM273, TMEM39A, TMEM39B, TMEM41B, TMEM50B, TMEM63A, TMEM74B, TMEM91, TMEM97, TMLHE, TMOD1, TMX3, TNFAIP8, TNFRSF1B, TNFRSF8, TNFSF4, TNFSF9, TNIK,
TNIP2, TNPO1, TNPO3, TNRC6B, TNRC6C, TOMM5, TOP1, TOP1MT, TOP2B, TOP3A, TOP6BL, TPCN2, TPGS2, TPST2, TPTE, TPTEP1, TPX2, TRA2A, TRA2B, TRAF3, TRAF7, TRAK1, TRAP1, TRAPPC10, TRAPPC11,
TRAPPC12, TRAPPC8, TRAPPC9, TRG-AS1, TRIB3, TRIM11, TRIM24, TRIM25, TRIM38, TRIM41, TRIM44, TRIM65, TRIM8, TRIT1, TRMT2B, TRPC4AP, TRPM4, TRPM7, TRPS1, TRRAP, TSC1, TSEN15, TSEN2, TSN, TSPAN14,
TSPAN3, TSPAN32, TSR1, TTC17, TTC19, TTC28, TTC3, TTC7B, TTF2, TUBGCP3, TUBGCP6, TULP4, TUSC3, TUT4, TVP23C-CDRT4, TWSG1, TXNDC11, TXNL4A, TXNRD2, TYK2, TYW1, U2AF2, UBA1, UBA5, UBA6-DT,
UBAC1, UBAC2, UBAP2, UBAP2L, UBE2A, UBE2D2, UBE2D3, UBE2E1, UBE2G1, UBE2H, UBE2I, UBE2K, UBE2L3, UBE2L6, UBE2O, UBE3A, UBE3C, UBE4B, UBL7-DT, UBN1, UBN2, UBR1, UBR2, UBR4, UBR5,
UBTF, UCHL5, UCK2, UFD1, UFM1, UGCG, UGGT1, UHMK1, UIMC1, UMPS, UNC5B, UNK, UPF1, UPF2, UPF3A, UQCC1, URB1, URI1, USH1G, USP10, USP12, USP15, USP22, USP24, USP25,
USP28, USP31, USP32, USP33, USP34, USP36, USP42, USP45, USP48, USP49, USP6NL, USP8, UVSSA, VAMP2, VAPA, VAPB, VARS1, VCL, VDAC1, VEZF1, VGLL4, VILL, VKORC1L1, VPS13B, VPS13D,
VPS52, VPS53, VRK1, VRK3, VTI1A, WAC, WAPL, WASF2, WASL, WDFY2, WDR1, WDR20, WDR26, WDR27, WDR3, WDR33, WDR37, WDR4, WDR43, WDR45B, WDR77, WDTC1, WHRN, WIPF2, WNK1,
WRN, WSCD2, WT1, WWP2, XACT, XIAP, XIST, XKR3, XPO1, XPO4, XPO5, XPO6, XPO7, XPR1, XRN1, XRN2, XXYLT1, XYLB, YAF2, YBEY, YES1, YIF1B, YME1L1, YPEL5, YTHDF1,
YTHDF3, YWHAE, YWHAG, YY1AP1, ZBED4, ZBED6, ZBTB20, ZBTB40, ZBTB42, ZBTB44, ZC3H11A, ZC3H4, ZC3H7A, ZC3HAV1, ZC3HC1, ZCCHC14, ZCCHC7, ZCCHC8, ZDHHC11, ZDHHC14, ZDHHC18, ZDHHC7, ZDHHC8, ZEB2, ZER1,
ZFAND3, ZFAND6, ZFP91, ZFP91-CNTF, ZFPL1, ZFPM1, ZFPM2, ZFPM2-AS1, ZFR, ZFYVE28, ZGPAT, ZKSCAN3, ZMAT2, ZMIZ1, ZMYM2, ZMYM6, ZMYND8, ZNF100, ZNF106, ZNF12, ZNF140, ZNF146, ZNF148, ZNF195, ZNF207,
ZNF248, ZNF251, ZNF266, ZNF274, ZNF275, ZNF280A, ZNF280B, ZNF280D, ZNF292, ZNF326, ZNF333, ZNF33A, ZNF33B, ZNF346, ZNF383, ZNF385A, ZNF420, ZNF428, ZNF431, ZNF496, ZNF518A, ZNF529-AS1, ZNF551, ZNF562, ZNF565,
ZNF566, ZNF583, ZNF592, ZNF609, ZNF638, ZNF644, ZNF670, ZNF670-ZNF695, ZNF691, ZNF692, ZNF7, ZNF740, ZNF746, ZNF75D, ZNF767P, ZNF778, ZNF780A, ZNF789, ZNF800, ZNF850, ZNRF1, ZNRF3, ZSCAN25, ZSWIM6, ZYX,
ZZZ3
